ZNF200 (zinc finger protein 200)
Homo sapiens, ChEA3 tissue library, skin

Content: genes co-expressed with the factor in samples of this tissue

Co-expressed genes (300):
ANKS4B, SUZ12P1, ZNF333, TRIM72, MIR9-1HG, SFI1, AFMID, ALG14, PGBD4, PCDHB1, GDPGP1, CSF2RA, CNR2, MMACHC, RHD, NIFKP4, ZNF891, RSRC1, ZNF320, CD3G, CACNA1D, MS4A10, HIF3A, ZNF527, ZNF268,
TFAP4, LLNLF-187D8.1, MOGAT3, HNRNPA1P54, KCNMB1, ZNF66, AICDA, TIPE1, PPIL6, ZNF70, TRIM41, XKR4, FAM110D, SCRG1, U2AF1L4, RP11-111M22.2, SYT12, MYO3B, OPRK1, GPLD1, SLC26A4, CACNA1A, CDKL1, STK31, RSKR,
PDE11A, LRRC74B, TBR1, MYH7B, SLC29A4, AC091493.1, SYCP3, MS4A2, CHST12, CRB1, SSTR2, AC008686.1, CELF5, GCM1, ZNF414, DAW1, RP11-354K4.1, SIGLEC10, PPIAL4G, RP11-484L7.1, RPS2P45, H2BC26, SLC25A48, RP11-44M6.3, RP11-451G4.2,
KB-1980E6.2, RNFT2, C16orf54, ZNF397, HTATSF1P1, CFAP157, IDO2, CNDP1, FFAR2, GS1-466O4.5, OR7D2, INTS6, ZNF26, ZNF688, NUGGC, SIX3, SHOX, RP4-569D19.5, LRRC37A, NOX4, RP11-820K3.2, RP11-628J14.1, LLNLF-191E4.2, USHBP1, ZBTB8B,
GPR35, IGKV3-34, CEP152, IL1RAPL1, SERAC1, RND1, GS1-466O4.3, MTCO1P44, LRRC4C, RPL31P53, PEAK3, DPP6, MARVELD2, ABC7-42418200C9.1, IGKV3-31, RP4-562D20.2, NKAP, GPR83, MTND3P20, PCNX2, ZNF506, RP11-575G13.3, IGLVIV-53, ZNF483, IGHVII-15-1,
MTND5P22, TSPY23P, IGHVIII-47-1, AC098784.1, PCDHGB6, AC007322.5, RP11-317O24.3, UBDP1, SIAE, USP9YP6, AP3B2, TRAPPC2P8, RP11-111A24.1, RP11-1081L13.5, HAUS8P1, RP11-536C10.15, TRIM73, PRAMEF29P, KRTAP9-10P, PIGX, WI2-2221J1.1, AC007967.2, IGHVII-65-1, RP11-192I24.1, RP11-651H2.1,
RP11-309H21.4, BTG4P1, CDY10P, C9orf78, NENFP3, IGHVII-22-1, RP11-475F14.1, IGHVIII-25-1, OR8J2, CELF4, RP11-5P18.11, RP5-928E24.4, LA16C-60G3.5, RP11-586K12.7, IGHVIII-13-1, IGHVII-51-2, USP9YP18, CH17-223I5.10, RP1-207H1.2, AC005176.3, CTD-3093M3.1, KB-1582A10.2, IGLV3-31, RP6-166C19.12, RP6-166C19.13,
RP6-166C19.15, RP6-166C19.19, RP6-166C19.21, IGLVI-42, IGHVIII-67-3, RP11-373F14.2, SPATA4, RPS3AP46, IGHVIII-5-1, TSPY14P, RP11-598G2.1, RP11-453N3.1, RP11-284H12.1, USP9YP12, ELOCP35, AL133475.1, RP1-34L19.1, NUP210P2, XXBAC-B33L19.10, MRPS16P3, RP11-5C23.4, H2ACP1, GPALPP1, RP11-429G17.2, LSM1P2,
ELOCP12, ELOCP6, IGHV8-51-1, MIGA1, RP4-655C5.7, LA16C-2F2.5, MRPS18BP1, RP11-139F9.1, RP11-373F14.1, OR2E1P, GU182338.2, RPS28P1, LILRA5, RP11-536C10.17, DBET, IGHV3-50, CDY15P, RP11-5K16.3, REXO1L9P, GU182353.5, ELOCP10, ELOCP34, LL22NC03-102D1.16, RAB9AP5, RP11-536C10.22,
AC009892.2, RP11-726G23.8, RP11-1118M6.2, GNG5P1, RP11-413N13.1, RP11-762J3.1, RP11-272G22.1, RP11-586K12.5, DNAJC19P2, TSPY24P, RP4-655L22.5, RP11-468N14.8, RP11-27G13.5, AC010154.2, RP4-608O15.4, RP11-269M20.2, RP1-81D8.6, RP11-483E23.5, RP11-485B17.12, RP11-144A16.4, IGHVIII-26-1, SLC66A2P1, IGLVVII-41-1, SLC25A1P2, PNPLA4P1,
CTD-3216D2.4, USP9YP16, USP9YP33, RP11-401E14.3, RP11-529J17.5, IGHVII-67-1, TRIM60P10Y, RP11-507A3.1, GU182352.6, CTD-2057D4.2, AC137527.2, RP11-148O7.2, NMTRS-TGA3-1, KRT18P53, AC006445.1, RP11-1437A8.2, IGHD3OR15-3A, IGHD3OR15-3B, AC010518.3, IGHVII-53-1, IGHD3-22, RP11-395E19.5, RP11-76H14.5, TSPY16P, AC005042.1,
AC006499.9, AC008622.1, AC009121.1, AC011380.1, AC012363.1, AC016734.1, AC018902.1, AC022210.1, AC026449.1, AC055866.1, AC063956.1, AC063956.2, AC069499.1, AC073130.2, AC104581.1, AC105009.1, AL138751.1, AL158839.1, AL162426.1, AL356135.1, AP001888.1, CH17-184J24.2, CH17-184J24.3, CH17-184J24.4, CH17-220P3.1
